microRNA set: Brain
Species: Mus musculus
Database: miEAA, miRWalk Organs mature

microRNAs (48):
- mmu-let-7b-5p
- mmu-let-7d-5p
- mmu-miR-124-3p
- mmu-miR-134-5p
- mmu-miR-136-5p
- mmu-miR-137-3p
- mmu-miR-137-5p
- mmu-miR-146a-5p
- mmu-miR-149-5p
- mmu-miR-155-5p
- mmu-miR-15a-5p
- mmu-miR-17-5p
- mmu-miR-181a-5p
- mmu-miR-190a-5p
- mmu-miR-19b-3p
- mmu-miR-1a-3p
- mmu-miR-205-5p
- mmu-miR-219a-5p
- mmu-miR-21a-5p
- mmu-miR-223-3p
- mmu-miR-23a-3p
- mmu-miR-23b-3p
- mmu-miR-24-3p
- mmu-miR-26a-5p
- mmu-miR-297a-5p
- mmu-miR-298-5p
- mmu-miR-301b-3p
- mmu-miR-30a-5p
- mmu-miR-30d-5p
- mmu-miR-30e-5p
- mmu-miR-324-3p
- mmu-miR-328-3p
- mmu-miR-340-5p
- mmu-miR-346-5p
- mmu-miR-34b-5p
- mmu-miR-351-5p
- mmu-miR-362-5p
- mmu-miR-381-3p
- mmu-miR-425-5p
- mmu-miR-449a-5p
- mmu-miR-451a
- mmu-miR-495-3p
- mmu-miR-497a-5p
- mmu-miR-541-5p
- mmu-miR-743a-3p
- mmu-miR-758-3p
- mmu-miR-7b-5p
- mmu-miR-9-5p
